Transcription factor: NR1H2 (nuclear receptor subfamily 1 group H member 2)
Species: Homo sapiens
Database: ChEA3 tissue library, liver
Content: genes co-expressed with the factor in samples of this tissue

Co-expressed genes (300):
GUK1 MED16 CPTP SSNA1 FKBP8 RNH1 MAF1 BRAT1 ALDH16A1 PIN1 FBXW5 TRABD TPGS1 NDUFS8 ACOT8 ZNF524 SLC39A3 THEM6 H2AJ DOHH UNC93B1 STX10 THAP7 SHARPIN BAD
POLR2E CLPP ZNF672 ZNF428 FAM174C ABHD8 NAPRT IDH3G MED29 RBM42 CCDC124 MED25 CORO1B DEDD2 TWF2 UBXN1 EGLN2 GFUS RAB4B TBL3 NPRL3 PTGES2 JOSD2 RILP REX1BD
RAD23A PIGQ MXD3 VPS28 FAM3A MZT2B MIB2 ARRDC1 OXLD1 GAS2L1 SLC25A39 WDR18 HSPBP1 POLR2L CHMP2A GPR137 TELO2 BBLN TALDO1 GPAA1 CYC1 NAA80 NDUFB7 AIP HSF1
TRAPPC5 DUS3L PYCR2 TSR3 UQCC3 NAPA TMUB1 MIGA2 MRPL41 ZNF574 YIF1B ATG4D DRAP1 DHPS HSPB1 ARF5 PYCARD C1orf35 NAIF1 APBA3 AURKAIP1 PYCR3 MOSPD3 MVB12A GADD45GIP1
LAGE3 TNIP2 STRN4 PFDN2 RPUSD1 C19orf25 TAF10 SHKBP1 TMEM161A ATG9A DDA1 ANKRD9 YDJC PGLS DDX39A MPG ZFPL1 RNPEPL1 PFKL TRIM47 FASTK RAB11B COMMD5 UBL7 LTBR
TRADD ABCB8 PPP1CA ABTB1 ADISSP MRPL12 HPS1 C1orf159 MRPS34 BLOC1S1 DTX2 ERI3 COMTD1 MRPL4 PEX16 PUF60 ELOB E4F1 TRMT61A UBE2S FAAP100 KLHDC3 IGSF8 GRWD1 NOSIP
NDUFA11 C11orf68 NUBP2 FPGS R3HDM4 CHMP6 COX8A BRMS1 YIF1A NDUFS6 CHLSN SIRT2 CIAO2B TIMM13 TTLL12 ADCK5 TYSND1 GNB1L LRWD1 SCAND1 SSBP4 AP2A1 MZT2A ZNF575 RHOG
NDUFA3 MRPL38 PPP1R16A NAA10 SLC48A1 CYB561D2 ANTKMT ALKBH7 ZDHHC12 RTEL1-TNFRSF6B NT5C PCIF1 TMEM129 METTL26 FAU PAXX EXOSC4 RAB40C TAF6L ZDHHC24 PNKP NOXA1 POLR2J SLX1A ABHD17A
PRXL2B C19orf53 NDUFAF3 TMEM134 KATNB1 ANAPC11 ESRRA ZNF837 PIP4P1 MRM1 RCCD1 NDUFB10 FAM89B SP2 ATP5F1D TSPAN17 DNPH1 STK11 TMEM115 BCAP31 CLN6 GPX4 COPE TMEM259 BLVRB
POP7 RHOT2 YIPF3 SF3B4 BCKDHA ZNF696 MCRIP2 KMT5C NME3 MRPL43 URM1 ECI1 LIN7B AP2S1 GPX1 OTUB1 NCKIPSD CTSD MLST8 IDH3B TSC22D4 PSMD4 TAGLN2 POLD1 PAK4
PARP10 MIIP ACTL10 TSSC4 EIF3G GLI4 HS1BP3 TRMT2A MIF ORAI1 RELB ZBTB7B MRPL55 CCDC22 JTB NOC4L PIDD1 UQCR11 ZNF668 BABAM1 ATP6V0C TICAM1 REEP4 NCLN DPM3
SARS2 ZNHIT2 WDR13 MACROD1 BSCL2 CAPN10 MCAT RUVBL2 IRF2BP1 SAC3D1 NAA38 TIGD5 BORCS6 RNASEH2C SGTA TMEM150B ESS2 MEA1 SDHAF1 AP5Z1 RP11-514P8.6 RASSF7 AC009237.8 SPATA2L UBA52
